LIMA1
Homo sapiens, Harmonizome dataset Pathway Commons Protein-Protein Interactions

LIM domain and actin binding 1. This gene encodes a cytoskeleton-associated protein that inhibits actin filament depolymerization and cross-links filaments in bundles. It is downregulated in some cancer cell lines. Alternatively spliced transcript variants encoding different isoforms have been described for this gene, and expression of some of the variants maybe independently regulated. [provided by RefSeq, Aug 2011] (NCBI Entrez Gene Database, 51474)

Link: http://www.ncbi.nlm.nih.gov/gene/51474
Set type: interacting protein
Association: protein-protein associations from low-throughput or high-throughput protein-protein interaction data
Measurement: association by data aggregation

Genes (1023):
AAK1, ABCD3, ABLIM1, ABLIM3, ACACA, ACOX1, ACSM2B, ACTA1, ACTB, ACTBL2, ACTC1, ACTG1, ACTG2, ACTN1, ACTN4, ACTR2, ACTR3, ADCY8, ADD3, AFDN, AGAP3, AHNAK, AIMP1, AIMP2, AKAP8,
AKT1S1, ALB, ALDH3A2, ALG3, ALYREF, AMPD2, ANP32A, ANXA1, ANXA2, ANXA6, AP2A1, AP2B1, AP2M1, AP2S1, AP3D1, APLP1, APOA2, APP, ARAF, ARFGEF2, ARG1, ARHGAP21, ARHGAP32, ARHGEF2, ARHGEF6,
ARHGEF7, ARPC1A, ARPC2, ARPC3, ARPC4, ARPC5, ARPC5L, ARR3, ARRB1, ARRB2, ASAH1, ATAD3A, ATP2A2, ATP5F1A, ATP5F1B, ATP6V1B1, ATR, AURKA, AURKB, AZI2, BACH2, BAD, BAIAP2, BAIAP2L1, BASP1,
BAZ1A, BCAP31, BCAR1, BCLAF1, BLTP3B, BMI1, BMP2K, BOLA2, BRAF, BUD13, C1QBP, CAD, CALCOCO2, CALD1, CALM1, CALR, CAMK1D, CAMK2D, CAMK2G, CAMKK1, CAMKK2, CANX, CAPN1, CAPNS1, CAPRIN1,
CAPZA1, CAPZA2, CAPZB, CAT, CAVIN1, CBL, CBLB, CBR1, CCDC6, CCM2L, CCT2, CCT3, CCT4, CCT6A, CCT7, CD59, CDC25C, CDC42EP1, CDH1, CDK13, CDK16, CDK17, CDK18, CDK3, CDK7,
CEP170, CEP170B, CEP250, CFL1, CFL2, CFTR, CGN, CHLSN, CHMP2A, CHUK, CILK1, CKAP4, CLASP1, CLASP2, CLCA1, CLIC1, CLINT1, CLNS1A, CLTA, CLTB, CLTC, CLTCL1, CNGA3, CNTRL, COIL,
COPA, COPB1, COPB2, COPE, COPRS, CORO1B, CORO1C, CPA1, CPNE1, CPNE8, CPT1A, CRLF3, CRTC1, CRTC2, CRTC3, CSE1L, CSN2, CSNK1A1, CSNK1A1L, CSNK2A1, CTNNA1, CTNNB1, CTNND1, CTPS1, CTTN,
CWC15, CYFIP2, CYLD, DAPK3, DARS1, DBN1, DCAF7, DCD, DDB1, DDOST, DDR1, DDX1, DDX20, DDX21, DDX39B, DDX3X, DDX5, DDX50, DDX51, DDX6, DENND1A, DENND4A, DENND4C, DGKE, DGKG,
DGKH, DGKZ, DHRS2, DHX15, DHX9, DKC1, DLAT, DLD, DLST, DMD, DMTN, DNAH3, DNAJA2, DNAJC13, DNM1, DOCK11, DOCK6, DOCK7, DOK6, DPY30, DSC1, DSG1, DSP, DST, DTX3L,
DUT, DYNC1H1, DYNC1I2, DYNC1LI1, DYNC1LI2, DYNLL1, DYRK1B, ECPAS, EDC3, EEF1A1, EEF1A2, EEF1D, EEF1G, EEF2, EFTUD2, EGFR, EIF2A, EIF2AK4, EIF3A, EIF3B, EIF3C, EIF3D, EIF3E, EIF3G, EIF3H,
EIF3I, EIF3L, EIF4A1, EIF4A3, EIF4B, EIF4E2, EIF4G1, ELAVL1, ELOB, ENO1, EPB41L3, EPPK1, EPRS1, EPS15L1, ERH, ESR1, ESR2, EWSR1, EXO1, EXOSC10, EXOSC4, EXOSC9, EZH2, EZR, FAM120A,
FAM53C, FASN, FBL, FBXO22, FER, FIP1L1, FLG2, FLII, FLNA, FLNB, FMNL1, FMR1, FOXO3, FSCN1, FTSJ3, FUS, FXR2, G3BP1, G3BP2, GAK, GANAB, GAPDH, GAPVD1, GARRE1, GCC2,
GCN1, GEMIN4, GEMIN5, GFPT1, GIGYF1, GIGYF2, GMFB, GNA11, GNL3, GOLGB1, GPRC5A, GRB2, GRIP1, GRN, GRWD1, GSK3A, GSK3B, GSN, GSTM1, GSTM3, GSTP1, GTF2I, GTF3C2, GTF3C3, GTF3C4,
GTF3C5, GYS1, H1-1, H1-10, H1-2, H2AC13, H2AC19, H2AC21, H2AX, H2BC12L, H2BC17, H2BC9, H3-3A, H3C2, H4C6, HACD3, HADHB, HAX1, HCLS1, HDAC2, HDAC4, HDAC5, HDAC6, HDAC7, HDLBP,
HGS, HMGB1, HNRNPA0, HNRNPA1, HNRNPA2B1, HNRNPA3, HNRNPC, HNRNPCL1, HNRNPD, HNRNPF, HNRNPH1, HNRNPH2, HNRNPK, HNRNPL, HNRNPM, HNRNPR, HNRNPU, HRNR, HSD17B4, HSP90AA1, HSP90AB1, HSP90B1, HSPA1B, HSPA1L, HSPA4,
HSPA5, HSPA7, HSPA8, HSPA9, HSPB1, HSPD1, HSPH1, HTATSF1, HTRA1, IARS1, IDS, IGF2BP1, IGF2BP2, IGF2BP3, IKBKE, IKBKG, ILF2, ILF3, IMPDH2, INA, IPO7, IQGAP1, IQSEC1, IRS2, IRS4,
ITPR3, JCAD, JUP, KANK2, KARS1, KCNAB1, KCTD3, KIAA0930, KIAA1671, KIF1B, KIF1C, KIF23, KIF26A, KIF2C, KIF3A, KIF5B, KLC1, KLC2, KLC3, KLC4, KPNB1, KRT1, KRT10, KRT13, KRT14,
KRT15, KRT16, KRT17, KRT18, KRT19, KRT2, KRT4, KRT5, KRT6A, KRT6B, KRT7, KRT77, KRT78, KRT8, KRT80, KRT9, KSR1, KTN1, LACTB, LAD1, LAMB1, LAMB2, LARP1, LARP4B, LARP7,
LARS1, LAS1L, LBR, LEO1, LGALS3BP, LIN7C, LMNA, LMNB1, LMNB2, LMO7, LRCH1, LRCH2, LRCH3, LRP1B, LRP4, LRRC59, LRRFIP2, LRRK2, LSR, LUC7L2, LUZP1, LYN, LYZ, LZTS2, MAP1B,
MAP2K1, MAP2K2, MAP3K1, MAP3K11, MAP3K2, MAP3K3, MAPK1, MAPK14, MAPK8, MARK1, MARK2, MARK3, MARK4, MARS1, MARVELD2, MAST2, MAST3, MATR3, MCM2, MCM3, MCM4, MCM6, MCM7, MDN1, MED1,
MED17, MED4, MELK, MIDEAS, MIOS, MKI67, MLEC, MLLT1, MOB1A, MPRIP, MRE11, MRPS15, MRPS22, MSH6, MTMR12, MTREX, MVP, MYBBP1A, MYH1, MYH10, MYH13, MYH14, MYH4, MYH7, MYH7B,
MYH9, MYL12A, MYL12B, MYL6, MYLK2, MYO18A, MYO1A, MYO1B, MYO1C, MYO1D, MYO3B, MYO6, NAA10, NADK, NAP1L1, NAT10, NAV1, NCKAP1, NCKIPSD, NCOA3, NDUFS1, NEBL, NEFH, NELFA, NELFB,
NEXN, NF1, NKRF, NKTR, NOLC1, NONO, NOP10, NOP2, NOP56, NPM1, NQO2, NRIP1, NSUN2, NUAK1, NUCLEOLIN, NUMA1, NUP88, OSBPL3, P4HB, PABPC1, PABPC3, PABPC4, PAK4, PAN2, PARD3,
PARP8, PAWR, PAXIP1, PCMT1, PDCD6, PDIA4, PDLIM7, PDPK1, PDZD11, PELP1, PFKFB2, PFKFB3, PHB1, PHGDH, PHLDB2, PI4KB, PIGK, PIK3C2A, PIK3R2, PIM1, PIP, PKM, PKN1, PKN2, PKP2,
PKP3, PLA1A, PLEC, PLEKHA5, PLEKHA7, PLS3, POLR1A, POLR1B, POLR1C, POLR1E, POLR1F, POLR1G, POLR2E, POM121, POTEKP, PPAN, PPFIA1, PPFIBP1, PPIA, PPL, PPM1A, PPM1B, PPM1H, PPP1CB, PPP1R12A,
PPP1R9B, PPP2R1A, PPP2R5D, PPP3CA, PPP6R3, PPRC1, PRDX1, PRKAA1, PRKAA2, PRKAB1, PRKAB2, PRKACA, PRKAG1, PRKAG2, PRKCA, PRKCD, PRKCI, PRKCSH, PRKDC, PRMT1, PRMT5, PRPF19, PRPF3, PRPF6, PRPF8,
PSAP, PSMA2, PSMA4, PSMA6, PSMA7, PSMB1, PSMB4, PSMC1, PSMC2, PSMC3, PSMC4, PSMC5, PSMC6, PSMD1, PSMD11, PSMD12, PSMD13, PSMD2, PSMD3, PSMD4, PTBP1, PTCD3, PTCH2, PTK2B, PTPN11,
PTPN13, PTPN14, PTPN23, PUF60, PUM1, PURA, PURB, PWP1, QARS, R3HDM1, R3HDM2, RAB11FIP1, RAB11FIP2, RAB11FIP5, RAB1A, RABEP1, RACGAP1, RACK1, RAF1, RAI14, RALGPS2, RAN, RANBP2, RANBP9, RANGAP1,
RAPGEF6, RARS1, RASAL2, RASSF8, RBBP7, RBM10, RBM14, RBM28, RBM39, RCC2, REEP1, REEP4, RFC1, RFC2, RFC4, RGS3, RGS7, RICTOR, RIMS2, RIPK3, RNF2, ROCK1, RPA1, RPA2, RPA3,
RPL10, RPL10A, RPL11, RPL12, RPL13, RPL13A, RPL14, RPL15, RPL17, RPL18, RPL18A, RPL19, RPL21, RPL22, RPL23, RPL23A, RPL24, RPL26, RPL27, RPL27A, RPL28, RPL29, RPL3, RPL30, RPL31,
RPL35A, RPL36, RPL36AL, RPL37A, RPL4, RPL5, RPL6, RPL7, RPL7A, RPL8, RPLP0, RPLP1, RPLP2, RPN1, RPN2, RPS10, RPS11, RPS12, RPS13, RPS14, RPS15A, RPS16, RPS17, RPS18, RPS19,
RPS2, RPS20, RPS21, RPS23, RPS24, RPS25, RPS26, RPS27, RPS27L, RPS28, RPS29, RPS3, RPS3A, RPS4X, RPS5, RPS6, RPS6KA1, RPS6KA3, RPS6KA4, RPS6KA6, RPS7, RPS8, RPS9, RPSA, RRBP1,
RRP1, RRP12, RRP1B, RSRC2, RSU1, RTKN, RUVBL1, RUVBL2, RYK, S100A6, S100A8, S100A9, SACK1B, SAFB2, SAG, SAMD4A, SAMD4B, SCIN, SCYL2, SDAD1, SDC3, SDHA, SEC61A1, SEMG2, SENP3,
SERBP1, SERPINH1, SF3A1, SF3B1, SF3B2, SF3B3, SF3B4, SFPQ, SGPL1, SH3PXD2A, SH3RF1, SH3RF3, SHC1, SHKBP1, SHMT2, SHROOM2, SHROOM3, SIK2, SIK3, SIPA1L1, SIPA1L3, SLC25A3, SLC25A4, SLC25A6, SMARCA5,
SMC4, SMN2, SMU1, SNHG32, SNRNP200, SNRPD1, SNRPD2, SNRPD3, SNTB2, SNW1, SORBS1, SORBS2, SOS1, SPECC1, SPECC1L, SPIN1, SPIN3, SPINDOC, SPOUT1, SPR, SPTAN1, SPTBN1, SPTBN2, SQOR, SQSTM1,
SRGAP2, SRP14, SRP9, SRPK1, SRRM2, SRSF10, SSBP1, ST6GAL2, STAM, STAU1, STK10, STK3, STK31, STK38, STK38L, STK4, STRAP, STT3B, STXBP5, SUB1, SUGT1, SURF4, SURF6, SUZ12, SVIL,
SYK, SYNCRIP, SYNPO, TAB1, TANC2, TANK, TAOK2, TBC1D1, TBC1D22A, TBC1D22B, TBC1D4, TBC1D5, TBK1, TBKBP1, TCOF1, TCP1, TFG, TGM3, THRAP3, TIAM1, TJP1, TJP3, TMED10, TMED2, TMED9,
TMOD3, TMPO, TNIK, TNK1, TNK2, TNPO1, TP53BP1, TP53BP2, TPD52L1, TPM1, TPM2, TPM3, TPM4, TPR, TRIM28, TRIM32, TRIP11, TRPV4, TSC1, TSC2, TTC21B, TTC28, TTC7A, TTN, TUBA1A,
TUBA1B, TUBA1C, TUBA3C, TUBA4A, TUBA8, TUBB, TUBB2A, TUBB3, TUBB4A, TUBB4B, TUFM, UACA, UBA52, UBB, UBC, UBN1, UBR3, UBR5, UBXN6, UGDH, ULK3, UPF1, USP24, USP39, USP54,
USP8, UTP18, VAMP8, VAV2, VAV3, VCP, VIM, VIPAS39, VMAC, VPS33B, VPS35, VPS41, WDR1, WDR18, WDR26, WDR43, WDR77, WFS1, WNK1, WNK4, WSB1, XPNPEP3, XPO1, XRCC5, XRCC6,
XRN2, YBEY, YBX1, YBX3, YES1, YWHAB, YWHAE, YWHAG, YWHAH, YWHAQ, YWHAZ, ZC3H18, ZC3HAV1, ZCCHC8, ZFP36L2, ZFP91, ZFR, ZNF185, ZNF512B, ZNF638, ZRANB2, ZSWIM9, ZYX
